# potassium channel regulator activity (GO:0015459)

Organism: Caenorhabditis elegans
Source: WormEnrichr library Coexpression Predicted GO Molecular Function 2018
Set type: genes predicted for the term from their co-expression with genes already linked to it

Genes (160):
abts-3, acr-11, acr-12, acr-2, acr-7, aqp-4, arrd-17, atf-4, avr-14, B0310.1, bbs-1, C01C4.3, C09D4.1, cal-4, cal-5, ccb-1, ccch-1, cdkl-1, ceh-31, ceh-33, cex-1, che-7, cka-2, clhm-1, cmk-1,
cnb-1, comt-3, cpna-5, crn-7, ctsa-3.2, cup-4, dat-1, dbl-1, dhhc-11, dop-3, dyf-18, E02A10.3, eat-16, eat-2, exp-2, F10E7.9, F26E4.3, F43C9.2, flp-11, flp-9, fos-1, galt-1, gar-2, gar-3, glc-4,
glr-1, glr-5, gpa-17, gpa-2, gsa-1, gst-20, hda-11, his-41, ift-74, inx-1, inx-18, inx-19, ipp-5, jkk-1, kcnl-4, kin-29, kvs-1, kvs-2, lagr-1, lev-1, lgc-11, lgc-12, lgc-20, lgc-23, lgc-25,
lgc-28, lgc-34, lgc-38, lgc-4, lgc-43, lgc-46, lgc-55, lim-4, M176.4, mctp-1, mdl-1, mec-17, mec-2, mec-3, mec-7, nhr-258, npr-18, npr-23, osm-5, pde-1, pde-4, ptb-1, ptp-4A2, rab-37, rfip-1,
rgs-1, rgs-2, ric-19, scpl-3, sem-4, ser-2, ser-7, sfrp-1, shk-1, shl-1, shw-1, snt-1, snt-4, sqst-2, sra-7, srb-19, stg-1, sulp-1, sup-9, T08G11.3, T10B5.4, tag-180, tba-6, tbc-16, tig-2,
tnc-2, trx-1, twf-2, twk-13, twk-17, twk-18, twk-28, twk-3, twk-43, twk-46, twk-47, twk-48, twk-9, ugt-46, ugt-55, ugt-56, unc-115, unc-14, unc-3, unc-30, unc-36, unc-38, unc-43, unc-47, unc-58,
unc-8, unc-86, unc-96, unc-98, vps-25, W01A8.6, Y18H1A.9, Y42A5A.1, Y53G8B.1, Y65B4A.2
